RNA metabolic process
Danio rerio, ZFIN single-gene phenotypes, by affected structure or process

The cellular chemical reactions and pathways involving RNA, ribonucleic acid, one of the two main type of nucleic acid, consisting of a long, unbranched macromolecule formed from ribonucleotides joined in 3',5'-phosphodiester linkage.

Identifier: GO:0016070
Synonyms: RNA metabolism
Parent terms: is a nucleic acid metabolic process
Child terms with annotated genes: mitochondrial RNA metabolic process (3); tRNA metabolic process (5); RNA catabolic process (8); RNA modification (3); mRNA metabolic process (33); rRNA metabolic process (24); RNA biosynthetic process (60)
Aspect: biological process

Genes whose perturbation gives this phenotype (1):
- satb2 (SATB homeobox 2): (decreased process quality) satb2<svn1/svn1> ZDB-PUB-211022-41

Further genes annotated to more specific terms (69):
- hbs1l (HBS1 like translational GTPase)
- polr1c (RNA polymerase I and III subunit C)
- rbm24a (RNA binding motif protein 24a)
- wdr43 (WD repeat domain 43)
- ybx1 (Y box binding protein 1)
- snapc3 (small nuclear RNA activating complex, polypeptide 3)
- sfpq (splicing factor proline/glutamine-rich)
- bcas2 (BCAS2 pre-mRNA processing factor)
- nop10 (NOP10 ribonucleoprotein homolog (yeast))
- tnpo3 (transportin 3)
- coil (coilin p80)
- rnpc3 (RNA-binding region (RNP1, RRM) containing 3)
- dhx8 (DEAH-box helicase 8)
- tbp (TATA box binding protein)
- ddx46 (DEAD-box helicase 46)
- dicer1 (dicer 1, ribonuclease III)
- cpsf1 (cleavage and polyadenylation specific factor 1)
- gnl3 (G protein nucleolar 3)
- ints5 (integrator complex subunit 5)
- dkc1 (dyskerin pseudouridine synthase 1)
- tp53 (tumor protein p53)
- ssrp1a (structure specific recognition protein 1a)
- rbm24b (RNA binding motif protein 24b)
- ythdf2 (YTH N6-methyladenosine RNA binding protein F2)
- tars1 (threonyl-tRNA synthetase 1)
- celf1 (cugbp, Elav-like family member 1)
- henmt1 (HEN methyltransferase 1)
- rnaset2 (ribonuclease T2)
- dhx15 (DEAH-box helicase 15)
- lsm8 (LSM8 homolog, U6 small nuclear RNA associated)
- eftud2 (elongation factor Tu GTP binding domain containing 2)
- gtpbp3 (GTP binding protein 3, mitochondrial)
- upf1 (UPF1 RNA helicase and ATPase)
- utp25 (UTP25 small subunit processor component)
- trnt1 (tRNA nucleotidyl transferase, CCA-adding, 1)
- ints11 (integrator complex subunit 11)
- rad21a (RAD21 cohesin complex component a)
- nol9 (nucleolar protein 9)
- rpl22l1 (ribosomal protein L22-like 1)
- snrnp200 (small nuclear ribonucleoprotein 200 (U5))
- mto1 (mitochondrial tRNA translation optimization 1)
- rbmx2 (RNA binding motif protein X-linked 2)
- polr1d (RNA polymerase I and III subunit D)
- prpf8 (pre-mRNA processing factor 8)
- wdr36 (WD repeat domain 36)
- sart3 (spliceosome associated factor 3, U4/U6 recycling protein)
- bud13 (BUD13 homolog)
- snord13
- nucleolin (nucleolin multifunctional protein)
- esf1 (ESF1 nucleolar pre-rRNA processing protein)
- polr3b (polymerase (RNA) III (DNA directed) polypeptide B)
- ago2 (argonaute RISC catalytic component 2)
- gnl2 (G protein nucleolar 2)
- smn1 (survival of motor neuron 1, telomeric)
- utp3 (UTP3 small subunit processome component)
- snrpc (small nuclear ribonucleoprotein polypeptide C)
- gnl3l (G protein nucleolar 3 like)
- fbl (fibrillarin rRNA 2'-O-methyltransferase)
- rcl1 (RNA terminal phosphate cyclase-like 1)
- bms1 (BMS1 ribosome biogenesis factor)
- snip1 (Smad nuclear interacting protein)
- ddx11 (DEAD/H-box helicase 11)
- trmu (tRNA 5-methylaminomethyl-2-thiouridylate methyltransferase)
- mphosph10 (M-phase phosphoprotein 10 (U3 small nucleolar ribonucleoprotein))
- ik (IK cytokine)
- ddx39ab (DExD-box helicase 39Ab)
- dmrt2a (doublesex and mab-3 related transcription factor 2a)
- smc3 (structural maintenance of chromosomes 3)
- polr1a (RNA polymerase I subunit A)
